# Miscarriage

Organism: Homo sapiens
Source: DisGeNET, curated associations
Class: Disease or Syndrome

Associated genes (109):
- IL6 (interleukin 6): score 0.38; CTD; 1 papers
- CSF3 (colony stimulating factor 3): score 0.35; CTD; 1 papers
- IL1B (interleukin 1 beta): score 0.34; CTD; 1 papers
- NCAM1 (neural cell adhesion molecule 1): score 0.34; CTD; 1 papers
- CYP1A1 (cytochrome P450 family 1 subfamily A member 1): score 0.33; CTD; 2 papers
- PGF (placental growth factor): score 0.33; CTD; 1 papers
- APOE (apolipoprotein E): score 0.32; CTD; 1 papers
- JAK2 (Janus kinase 2): score 0.32; CTD; 1 papers
- FST (follistatin): score 0.32; CTD; 1 papers
- AHR (aryl hydrocarbon receptor): score 0.31; CTD; 1 papers
- ARNT (aryl hydrocarbon receptor nuclear translocator): score 0.31; CTD; 1 papers
- CD69 (CD69 molecule): score 0.31; CTD; 1 papers
- FGF7 (fibroblast growth factor 7): score 0.31; CTD; 1 papers
- HABP2 (hyaluronan binding protein 2): score 0.31; CTD; 1 papers
- IGFBP1 (insulin like growth factor binding protein 1): score 0.31; CTD; 1 papers
- INHA (inhibin subunit alpha): score 0.31; CTD; 1 papers
- PAEP (progestagen associated endometrial protein): score 0.31; CTD; 1 papers
- PRLR (prolactin receptor): score 0.31; CTD; 1 papers
- PTGIS (prostaglandin I2 synthase): score 0.31; CTD; 1 papers
- TIMP3 (TIMP metallopeptidase inhibitor 3): score 0.31; CTD; 1 papers
- TNFSF10 (TNF superfamily member 10): score 0.31; CTD; 1 papers
- LGALS14 (galectin 14): score 0.31; CTD; 1 papers
- ACE2 (angiotensin converting enzyme 2): score 0.31; CTD; 1 papers
- AGTR1 (angiotensin II receptor type 1): score 0.30; CTD; 1 papers
- ALPG (alkaline phosphatase, germ cell): score 0.30; CTD; 1 papers
- CEACAM1 (CEA cell adhesion molecule 1): score 0.30; CTD; 1 papers
- CD7 (CD7 molecule): score 0.30; CTD; 1 papers
- CD8A (CD8 subunit alpha): score 0.30; CTD; 1 papers
- CD68 (CD68 molecule): score 0.30; CTD; 1 papers
- CEACAM5 (CEA cell adhesion molecule 5): score 0.30; CTD; 1 papers
- COL1A1 (collagen type I alpha 1 chain): score 0.30; CTD; 1 papers
- COL1A2 (collagen type I alpha 2 chain): score 0.30; CTD; 1 papers
- COL4A6 (collagen type IV alpha 6 chain): score 0.30; CTD; 1 papers
- COL5A1 (collagen type V alpha 1 chain): score 0.30; CTD; 1 papers
- COL5A2 (collagen type V alpha 2 chain): score 0.30; CTD; 1 papers
- COL6A1 (collagen type VI alpha 1 chain): score 0.30; CTD; 1 papers
- COL6A3 (collagen type VI alpha 3 chain): score 0.30; CTD; 1 papers
- COL9A2 (collagen type IX alpha 2 chain): score 0.30; CTD; 1 papers
- COL13A1 (collagen type XIII alpha 1 chain): score 0.30; CTD; 1 papers
- CYP24A1 (cytochrome P450 family 24 subfamily A member 1): score 0.30; CTD; 1 papers
- DHFR (dihydrofolate reductase): score 0.30; CTD; 1 papers
- ECM2 (extracellular matrix protein 2): score 0.30; CTD; 1 papers
- ECM1 (extracellular matrix protein 1): score 0.30; CTD; 1 papers
- EMP1 (epithelial membrane protein 1): score 0.30; CTD; 1 papers
- FN1 (fibronectin 1): score 0.30; CTD; 1 papers
- IFI6 (interferon alpha inducible protein 6): score 0.30; CTD; 1 papers
- GLS (glutaminase): score 0.30; CTD; 1 papers
- HSD17B1 (hydroxysteroid 17-beta dehydrogenase 1): score 0.30; CTD; 1 papers
- IFI35 (interferon induced protein 35): score 0.30; CTD; 1 papers
- IFNA10 (interferon alpha 10): score 0.30; CTD; 1 papers
- IGF1 (insulin like growth factor 1): score 0.30; CTD; 1 papers
- IGF2 (insulin like growth factor 2): score 0.30; CTD; 1 papers
- IGFBP3 (insulin like growth factor binding protein 3): score 0.30; CTD; 1 papers
- IGFBP6 (insulin like growth factor binding protein 6): score 0.30; CTD; 1 papers
- IL5RA (interleukin 5 receptor subunit alpha): score 0.30; CTD; 1 papers
- IL9 (interleukin 9): score 0.30; CTD; 1 papers
- IL11 (interleukin 11): score 0.30; CTD; 1 papers
- IL12B (interleukin 12B): score 0.30; CTD; 1 papers
- IL16 (interleukin 16): score 0.30; CTD; 1 papers
- CXCL10 (C-X-C motif chemokine ligand 10): score 0.30; CTD; 1 papers
- ITGB4 (integrin subunit beta 4): score 0.30; CTD; 1 papers
- ITGB6 (integrin subunit beta 6): score 0.30; CTD; 1 papers
- CD82 (CD82 molecule): score 0.30; CTD; 1 papers
- LAMA4 (laminin subunit alpha 4): score 0.30; CTD; 1 papers
- LGALS3 (galectin 3): score 0.30; CTD; 1 papers
- LIF (LIF interleukin 6 family cytokine): score 0.30; CTD; 1 papers
- MAP2 (microtubule associated protein 2): score 0.30; CTD; 1 papers
- MGAT2 (alpha-1,6-mannosyl-glycoprotein 2-beta-N-acetylglucosaminyltransferase): score 0.30; CTD; 1 papers
- MGP (matrix Gla protein): score 0.30; CTD; 1 papers
- MMP7 (matrix metallopeptidase 7): score 0.30; CTD; 1 papers
- MMP11 (matrix metallopeptidase 11): score 0.30; CTD; 1 papers
- MMP12 (matrix metallopeptidase 12): score 0.30; CTD; 1 papers
- MMP15 (matrix metallopeptidase 15): score 0.30; CTD; 1 papers
- MMP19 (matrix metallopeptidase 19): score 0.30; CTD; 1 papers
- MUC4 (mucin 4, cell surface associated): score 0.30; CTD; 1 papers
- CEACAM6 (CEA cell adhesion molecule 6): score 0.30; CTD; 1 papers
- KLK10 (kallikrein related peptidase 10): score 0.30; CTD; 1 papers
- PTHLH (parathyroid hormone like hormone): score 0.30; CTD; 1 papers
- RBP4 (retinol binding protein 4): score 0.30; CTD; 1 papers
- SERPINB3 (serpin family B member 3): score 0.30; CTD; 1 papers
- SERPINB4 (serpin family B member 4): score 0.30; CTD; 1 papers
- SST (somatostatin): score 0.30; CTD; 1 papers
- TFRC (transferrin receptor): score 0.30; CTD; 1 papers
- TGFB1 (transforming growth factor beta 1): score 0.30; CTD; 1 papers
- TGFBI (transforming growth factor beta induced): score 0.30; CTD; 1 papers
- TGFBR1 (transforming growth factor beta receptor 1): score 0.30; CTD; 1 papers
- TIMP2 (TIMP metallopeptidase inhibitor 2): score 0.30; CTD; 1 papers
- TNR (tenascin R): score 0.30; CTD; 1 papers
- TRAF1 (TNF receptor associated factor 1): score 0.30; CTD; 1 papers
- TNFSF13 (TNF superfamily member 13): score 0.30; CTD; 1 papers
- CD164 (CD164 molecule): score 0.30; CTD; 1 papers
- CD84 (CD84 molecule): score 0.30; CTD; 1 papers
- CD163 (CD163 molecule): score 0.30; CTD; 1 papers
- CRISP3 (cysteine rich secretory protein 3): score 0.30; CTD; 1 papers
- IFI44 (interferon induced protein 44): score 0.30; CTD; 1 papers
- SPAG5 (sperm associated antigen 5): score 0.30; CTD; 1 papers
- CD226 (CD226 molecule): score 0.30; CTD; 1 papers
- DIAPH2-AS1 (DIAPH2 antisense RNA 1): score 0.30; CTD; 1 papers
- IL24 (interleukin 24): score 0.30; CTD; 1 papers
- MAPRE3 (microtubule associated protein RP/EB family member 3): score 0.30; CTD; 1 papers
- SDF2L1 (stromal cell derived factor 2 like 1): score 0.30; CTD; 1 papers
- FLRT3 (fibronectin leucine rich transmembrane protein 3): score 0.30; CTD; 1 papers
- FETUB (fetuin B): score 0.30; CTD; 1 papers
- CHIA (chitinase acidic): score 0.30; CTD; 1 papers
- ACKR4 (atypical chemokine receptor 4): score 0.30; CTD; 1 papers
- IL20RA (interleukin 20 receptor subunit alpha): score 0.30; CTD; 1 papers
- PCDHA3 (protocadherin alpha 3): score 0.30; CTD; 1 papers
- MMP26 (matrix metallopeptidase 26): score 0.30; CTD; 1 papers
- CSRNP3 (cysteine and serine rich nuclear protein 3): score 0.30; CTD; 1 papers

UMLS: C4552766
